Organism: Mus musculus
Source: CellMarker 2.0
Tissue: Brain
Condition: normal

Marker genes (2):
- Map2 (microtubule-associated protein 2): experiment (PMID 30936163)
- Rbfox3 (RNA binding protein, fox-1 homolog (C. elegans) 3): experiment (PMID 34525348)

Cell type: Mature neuron, Brain
Papers: Mice with a conditional deletion of Talpid3 (KIAA0586) - a model for Joubert syndrome. The Journal of pathology 2019 (PMID 30924151) | The accessible chromatin landscape of the murine hippocampus at single-cell resolution. Genome research 2019 (PMID 30936163) | Visualization of individual cell division history in complex tissues using iCOUNT. Cell stem cell 2021 (PMID 34525348)
